Cancer stem cell, Undefined, Breast Cancer
Mus musculus, CellMarker 2.0

Papers: Stem cells in normal development and cancer. Progress in molecular biology and translational science 2010 (PMID 21075331) | CD49f and CD61 identify Her2/neu-induced mammary tumor-initiating cells that are potentially derived from luminal progenitors and maintained by the integrin-TGFbeta signaling. Oncogene 2011 (PMID 21996747) | Strategies for isolating and enriching cancer stem cells: well begun is half done. Stem cells and development 2013 (PMID 23540661)
Tissue: Undefined
Condition: Breast Cancer

Marker genes (13):
- Itga6 (integrin alpha 6): experiment (PMID 21996747); review (PMID 21075331, 23540661)
- Dll1 (delta like canonical Notch ligand 1): review (PMID 23540661)
- Prom1 (prominin 1): reported as CD133; review (PMID 23540661)
- Ptprc (protein tyrosine phosphatase receptor type C): review (PMID 23540661)
- Itgb3 (integrin beta 3): reported as CD61; experiment (PMID 21996747)
- Flot2 (flotillin 2): review (PMID 23540661)
- Cd44 (CD44 antigen): review (PMID 23540661)
- Thy1 (thymus cell antigen 1, theta): review (PMID 23540661)
- Ly6a (lymphocyte antigen 6 family member A): reported as Sca-1; review (PMID 21075331)
- Cd24a (CD24a antigen): review (PMID 21075331, 23540661)
- Dner (delta/notch-like EGF repeat containing): review (PMID 23540661)
- Itgb1 (integrin beta 1 (fibronectin receptor beta)): reported as CD29; review (PMID 21075331)
- Cd47 (CD47 antigen (Rh-related antigen, integrin-associated signal transducer)): review (PMID 23540661)
